# Pseudohypoparathyroidism type 1C

Organism: Homo sapiens
Source: Harmonizome dataset ClinVar Gene-Phenotype Associations
Set type: phenotype
Association: gene-phenotype associations by crowd-sourced curation
Measurement: genetic association by literature curation

Pseudohypoparathyroidism type 1c (PHP1c) is a rare type of pseudohypoparathyroidism (PHP; see this term) characterized by resistance to parathyroid hormone (PTH) and other hormones, which manifests with hypocalcemia, hyperphosphatemia and elevated PTH levels, a constellation of clinical features collectively termed Albright's hereditary osteodystrophy (AHO; see this term), but normal activity of the stimulatory protein G (Gs alpha). (Orphanet Rare Disease Ontology, Orphanet_79444)

Genes (1):
GNAS

Link: http://www.omim.org/entry/612462
